Organism: Saccharomyces cerevisiae
Source: YeastEnrichr library PPI Hubs BioGRID 2018
Set type: interaction partners of the named gene

Genes (189):
ABZ1 AIM21 AIM29 AKL1 ALY2 APC9 APT1 AQY3 ARC1 ARP8 ASC1 ATG21 ATG8 AVT1 AZF1 BIK1 BMH1 BMH2 BSP1 BUD21 BUD6 CCR4 CCT4 CDA1 CDC11
CDC123 CDC31 CMD1 COG3 COX23 CRZ1 CWC25 CYB5 DBP9 DBR1 DDI1 DDR48 DHH1 DIF1 DOT5 DRE2 ECM3 EDE1 EFM3 EHT1 ERB1 ERG20 ERS1 FIS1 FOX2
FPS1 FRS1 FRT2 FSF1 GCN5 GCV1 GIP2 GIS2 GLG2 GLN1 GPP1 GRX4 GSF2 GTT3 HAS1 HDA1 HSF1 HSP60 IDS2 IES5 IGD1 IRC19 JJJ1 KXD1 LEO1
LEU3 LSM1 MAG1 MCK1 MCM5 MDM36 MES1 MFT1 MGA1 MGS1 MMF1 MNR2 MPT5 MRF1 MSN5 MSP1 NAB2 NBP1 NEJ1 NNR2 NOP53 NPA3 NPL4 NSR1 NTH1
NTH2 NUP49 OLE1 OXA1 PAH1 PDL32 PDS1 PET122 PFK2 PFK26 PGM1 PHA2 PIB2 PIK1 PIR5 PMU1 POX1 PRE9 PRM4 PRX1 PTC1 PUF3 QCR6 RAS1 RCF1
RDS2 REI1 REX2 RGD3 RNR4 RPA34 RPA43 RPL17B RPL27B RPL34B RPL39 RPL40A RPL40B RPO26 RPS21B RPS26B RTC3 RTR1 SCT1 SDL1 SEC2 SER1 SER33 SIP2 SIP5
SKP1 SPC42 SPT16 SPT20 SRP40 SSA2 SSE2 SSF2 STB3 STR3 TMT1 TOM70 TOM71 TPK2 TPK3 TPO1 TRP4 UBP10 UBP6 UME1 URN1 VFA1 VHS3 VMA13 VMA4
VPH2 VPS21 VPS60 YBL055C YCK1 YGL039W YGR130C YHR033W YHR112C YLR030W YNG2 YNR064C YPT32 YPT7

Gene set: CMK1
